Transcription factor: ASCL4 (achaete-scute family bHLH transcription factor 4)
Species: Homo sapiens
Database: ChEA3 tissue library, prostate
Content: genes co-expressed with the factor in samples of this tissue

Co-expressed genes (300):
ATP6V1G3, SBK2, PLSCR5, FOXI1, DMRT2, GPRC6A, ATP6V0A4, RP5-831C21.1, FMO1, FRMD7, RP11-451F20.1, RP11-420K14.2, KRTAP5-8, BRINP2, RP11-420O16.2, ATP6V1B1, ATP6V1C2, PCDH8P1, GRB14, PYY, CYP3A7, KERA, MAG, RP11-321E2.10, LEUTX,
FBN3, OVOL3, STK32A, ATP6V0D2, ZNF521, RP11-432M8.11, RP11-432M8.17, PAK5, FGF16, CCKBR, TNMD, PRAMEF4, ASCL3, KIT, IGKV3D-7, HSFY4P, OLIG3, RP11-321E2.13, BARX2, DMRT3, RP11-63E5.1, RBP1, SOSTDC1, WNT6, RP11-109N23.6,
AL590762.7, HOXC11, CDKAL1, RP11-561N12.5, STK31, OXGR1, RP11-420K14.3, KHDC1P1, POU4F1, ADAMTS18, ADAMTS19, RP11-432M8.8, PRAMEF6, MYCN, STAC2, GLDC, LYPD1, TAC3, AMBN, PRAMEF5, TRIM43CP, ALDH1A1, TRIM43, CALHM3, TRIM43B,
NPY1R, RPS26P4, OR7E5P, PRAMEF2, RP11-358N4.6, IGKV2OR2-10, CLDN6, CTD-2545M3.6, RFPL4B, KHDC1L, PTDSS2, EFHD1, TMEM100, CABLES1, CCKAR, PRR22, GJB7, DGKI, ST3GAL6, AC018641.7, MBD3L3, PRAMEF28P, TNNC2, PDE1C, PLCB2,
CCNO, SLC6A12, DSG4, PROM1, HPDL, KRT8P34, CEMP1, RP1-228P16.1, ATF5, RP4-738P11.4, PTCHD3P2, PLEKHJ1, INSRR, RCOR2, ARSH, BAX, TRIM51, SMTNL2, IGHVII-60-1, SLC5A6, GNB3, CLDN22, OR5G3, BNIP3P17, PRAMEF9,
RP11-336N8.4, H2BW2, NAT14, GABRB2, HRH3, TLDC2, SLC30A3, KLK12, RP11-554D14.4, FABP3P2, MRPL40P1, CENPW, GSTA3, HOXC10, RP11-848P1.7, GPRC5B, RP11-432M8.13, FANCL, AC004556.1, PUS1, SYNPR, CLCN2, PRAMEF33, HSD11B2, BAALC,
ATP5F1AP8, RP11-746P2.3, BNIP3P9, MAD2L2, TMSB4XP8, TFCP2L1, LGR5, PRSS30P, MTFP1, CIMIP1, LHX9, TRIM49, TMEM185A, TOMM40, ARHGAP18, MRPS34, DUX4L7, AC006539.2, MEX3A, CENPV, ANK2, TRIM49C, TMPRSS13, HNRNPCL3, TRIM53AP,
SLC6A16, RP11-690G19.4, RP11-639F1.2, RP11-676B18.2, NT5DC2, IGKV1-37, NREP, ZBED10P, MRPS9, MACROH2A2, TEAD2, RP13-228J13.5, RP3-425P12.4, CALHM1, NPY5R, GLRA2, SNRPA, LOC102724560, RPE65, CLN6, ARHGEF19, KLK13, LSM7, TBC1D1, HMGN3,
KDM1A, MRPS26, TAF11, DNAJC5G, GRID2, MCIDAS, NFATC4, ZIC1, MPST, NYNRIN, RP11-561N12.8, ZNF300, CRABP1, TGIF2, TRMU, PRAMEF25, LAMA1, LIN28B, C7orf33, CTD-2510F5.6, RP11-178C3.8, PRAMEF14, MRPL27, PAFAH1B3, METTL3,
POLR2F, AGPAT4, SOX2, DOK5, PSMC1P5, SLC12A3, SETD4, SNRPF, SNCA, FLAD1, KAAG1, HSPD1P6, FTLP16, SYK, RP11-206P5.2, KCNJ4, UNCX, NNT, NDUFB8, HAUS1, RPS28P7, IGKV1D-43, H2AB1, AC011753.6, SPINK2,
TIMM13, SARS2, AC012314.1, AC012314.2, AC012314.3, AC012314.4, AC012314.5, AC012314.6, ATP5MC1, LGALS3, LYPLA2, GABRP, CYP3A7-CYP3A51P, CCNJ, FXYD6P1, UBE2I, IGF2BP1, MRPL12, CCDC150, SAE1, LL0XNC01-240C2.1, SMO, PPY, MRPS25, RP3-461F17.1,
ITPA, OTX2, RP11-561N12.6, DDX39A, TRIM51BP, TMSB15B, TRMT11, ARMCX2, PTCHD3, PDCD2, HSFX1, NINL, RP11-927P21.4, FAM90A27P, TCF3, FAM156B, CMAHP, PFDN2, ARL9, IGKV1D-22, COMTD1, RHOT2, CTD-2526L21.3, LIMD2, TRIM53CP
